S100A13 (Homo sapiens): relations recorded in curated interaction databases

S100A13 interacts with ARHGEF11 (IntAct/BioGRID) [PMID 32203420]; BAG1 (BioGRID) [PMID 34428256]; CCL5 (IntAct/BioGRID) [PMID 28514442]; CENPM (BioGRID) [PMID 33961781]; CEP57 (BioGRID) [PMID 23443559]; EEF1G (IntAct/BioGRID) [PMID 30021884]; FBXO7 (BioGRID) [PMID 27503909]; FGF1 (BioGRID/HPRD) [PMID 9712836, 11432880]; FOXA1 (BioGRID) [PMID 30572598]; GSX1 (BioGRID) [PMID 33961781]; HMGN2 (BioGRID) [PMID 35831314]; HSPA14 (BioGRID) [PMID 35271311]; HTRA4 (IntAct/BioGRID) [PMID 31470122]; IGBP1 (IntAct/BioGRID) [PMID 21988832]; IL1A (BioGRID/HPRD) [PMID 12746488]; IRF9 (IntAct/BioGRID) [PMID 21988832]; KIFAP3 (IntAct/BioGRID) [PMID 28514442, 33961781]; MAPT (IntAct) [PMID 35063084]; MGST3 (IntAct/BioGRID) [PMID 28514442, 33961781]; NUDT21 (BioGRID) [PMID 22939629]; PCYT1A (BioGRID) [PMID 22863883]; PHYHIP (IntAct/BioGRID/HPRD) [PMID 16169070]; PLEKHF2 (IntAct/BioGRID) [PMID 25416956]; RPN2 (BioGRID) [PMID 36168628]; S100A14 (IntAct/BioGRID) [PMID 32296183].
S100A13 interacts with SCRT2 (BioGRID) [PMID 33961781]; SDC2 (IntAct/BioGRID) [PMID 28514442, 33961781]; SLC8A1 (IntAct) [PMID 31837246]; SNRNP27 (IntAct/BioGRID) [PMID 28514442, 33961781]; SPRY2 (IntAct/BioGRID) [PMID 28514442]; STK4 (BioGRID) [PMID 22939629]; SYT1 (BioGRID/HPRD) [PMID 9712836, 11432880, 12135982]; THOC7 (BioGRID) [PMID 22939629]; TNF (IntAct/BioGRID) [PMID 36555597]; TP53 (IntAct) [PMID 31837246]; VAT1 (BioGRID) [PMID 22863883]; VCL (BIND) [PMID 15163412]; ZRANB1 (BioGRID) [PMID 35944360].